# YES1 (YES proto-oncogene 1, Src family tyrosine kinase)

Organism: Homo sapiens
Source: KEA3, Cheng.PPI library
Content: binding partners compiled by Cheng and colleagues

Interacting proteins (43):
SPRR2A, PTPRE, DLG4, FLT1, ADAM12, PDCD6IP, PECAM1, MED28, GP6, TRPV4, NHERF1, CD36, OCLN, CDKN1B, DOK1, PTK2, ARRB1, PDGFRB, ZNF512B, NEDD4, MST1R, CDCP1, ELAVL1, PAK2, ITGB4,
FASLG, FAS, TYRO3, ADAM15, OGT, RPL10, ABI1, NPHS1, CD46, CDH1, CD2AP, KHDRBS1, ITGB3, RASA1, CBL, KDR, KIT, JAK2
